# familial hyperinsulinemic hypoglycemia 2

Organism: Caenorhabditis elegans
Source: Alliance of Genome Resources disease annotations
Evidence codes: IEA electronic annotation

A hyperinsulinemic hypoglycemia characterized by autosomal recessive inheritance of severe hyperinsulinemic hypoglycemia that is resistant to diazoxide treatment that has material basis in mutation in the KCNJ11 gene on chromosome 11p15.1.

Associated genes (2):
- irk-2 (Inward rectifier potassium channel irk-1): implicated via orthology, IEA based on KCNJ11 (Hsa)
- irk-3 (IRK_C domain-containing protein;Inward rectifier potassium channel C-terminal domain-containing protein): implicated via orthology, IEA based on KCNJ11 (Hsa)

Identifier: DOID:0070218
Synonyms: autosomal recessive hyperinsulinemic hypoglycemia due to Kir6.2 deficiency; HHF2
Parent terms: is a autosomal dominant disease; is a autosomal recessive disease; is a hyperinsulinemic hypoglycemia
